Set: HS729
Species: Homo sapiens
Database: Harmonizome dataset DepMap CRISPR Gene Dependency
Description: Embryonal Rhabdomyosarcoma cell line (Cancer Dependency Map)
Link: https://depmap.org/portal/cell_line/ACH-000133
Set type: cell line
Association: gene-cell line associations by sensitivity of cell line to gene knockdown
Measurement: relative cell proliferation

Genes (483):
SLC4A9, ATG16L1, BMPER, PRUNE2, TERF2IP, OR2AT4, IGFBPL1, ETAA1, DNAJC12, CLEC16A, NICOL1, ATP6V1G3, SLC10A7, OR51F2, ITGB3, SERPINB3, RAB3GAP1, LMBRD2, CIDEA, TTC17, MEX3B, ZNF416, LORICRIN, GATA5, OR2K2,
RO60, HOXC12, CLPSL1, PPP1R13L, FXR2, CAPRIN2, CCDC88C, PSMD10, FPR2, PCOLCE2, ZNF677, ZFP1, HAGH, SEL1L, ATXN7L1, GCDH, ACTL9, WASHC4, ZNF491, DUSP1, DENND6B, SLC48A1, SVOPL, BBS12, DUSP19,
SNAI2, TIAM2, PPDPFL, TRMO, NME9, KLC1, WFDC2, TATDN1, CD300LB, TRPC3, DPY19L4, SOWAHA, WASHC5, RAB3GAP2, ALG12, MYBPC3, ANKRD28, SPTA1, OR8J1, ZDHHC8, RANBP9, ADGRL2, PAX4, FAM234A, CEBPD,
TMEM216, HDAC7, HM13, E2F7, TTC5, PIWIL2, TSTD2, ANAPC16, CD9, TAS2R9, MSH4, FANCG, HS3ST6, SAMD12, AKR1B1, FANCL, GPR45, SRSF4, CTSS, CYSTM1, GALR2, TEAD3, KPNA4, DNASE2, AP1S3,
RALGPS2, GABARAPL1, GPATCH3, H2BC18, ZNF513, SLIT2, P3H2, KCNRG, USP19, PAK6, HSPA1L, GPR87, ACCS, TECPR2, SGCE, ZNF451, PHKB, C1GALT1, YIPF7, TSLP, ACER1, REEP6, CCDC89, TRIO, NPTX2,
FGFR1, ARFGAP2, COMMD3, FANCF, TXNDC17, H4C2, STK10, CCDC22, CLEC7A, GLRX2, FANCC, TECR, HAGHL, NEGR1, MUC17, NPW, C1orf52, STAC3, MACC1, CLEC14A, PTGR1, COL8A2, HTR7, ATP1B1, SLMAP,
DNAJC15, NOMO2, FAAP24, OR2D2, GID8, ERLEC1, HSD3B2, OR8K5, GLCE, LIPH, PLA2G12B, KLK9, SHLD1, MAST1, WTIP, STRN3, LRIG1, TDP1, DPYD, RGS11, GABARAP, DNAJB12, SIVA1, TTPAL, SLC25A37,
PGRMC2, GARRE1, NTHL1, CENPX, SLC26A3, EGLN1, COCH, PDGFD, TNFSF15, CTSV, DYNC1LI1, FREY1, MMP20, BANK1, EBF2, ACP2, HSD17B4, TRIM46, STIP1, SETD5, RHBDD1, MARCHF6, L3MBTL1, C21orf140, KRT6C,
SMARCAL1, HJV, GLYAT, TNFSF8, SLC30A1, TMED5, METTL2B, ZNF836, HBZ, RTCA, CCNE1, MYO16, DPM1, DUSP18, JUN, GPANK1, ANKRD9, TREM1, ZMYM6, POLE4, STX7, TNFSF12, FCER2, CBLN4, PRKAR1A,
STAP2, AP4E1, RNF25, CLHC1, ANP32E, CCKAR, UBE2Q1, TDG, OPTC, COMMD7, KRTAP17-1, HPGDS, NEK10, KLRC1, RETN, DAGLA, P2RX2, BMPR1B, MEIOB, CIMAP1C, DNAJA2, OR7E24, TAF7L, CST8, SUSD1,
PRDM5, PTCH1, FBXO3, VSX1, SAG, OR5K1, CASP14, RMND5A, AKAP8, MREG, TAS2R43, JTB, MAP2K7, PDHX, KDSR, PADI2, SOX14, FBXL16, MATN1, DSCC1, SPIN3, TTC3, PSMD9, TESK2, CHTF18,
GALNT4, EIF4G3, EMC2, GLO1, SLC35G1, EGLN2, CD300LG, DLEC1, MGST3, GJB3, ZFYVE1, PUM1, GPX8, EPB41, ABCC2, GDF5, CSK, RUFY2, NECTIN3, SPNS2, VSTM2A, FSIP1, QPCT, NAGPA, GPR132,
LTB, WDFY3, CHRNE, SLC8A1, CDC42EP4, CDK15, RAB18, CCDC51, BCL2A1, STYK1, ZNF512, RAB42, DDX19A, DEFB126, RAB3IL1, PDCD2L, SEC24A, FAAP100, BRINP3, E2F3, PAK5, TARBP2, SYTL2, LUC7L2, FANCM,
EPHX4, LGI1, PPP3R1, ANKS6, TTC29, LY6G5B, SAXO4, WNT9B, FUT3, MGAT4A, PDC, GPR17, POLE3, KASH5, UBXN6, EXT1, ARID1A, CEP95, PLPP3, ITGA9, DBX2, PSMD5, KIAA1549, TAS2R14, WNK3,
OR51A2, FCSK, PIKFYVE, USP33, AHNAK2, SURF4, MC2R, ELFN2, CCDC160, SCARA3, PLA2G4B, ADCY1, STUB1, ZNF219, OSBPL8, GABPB2, OR5B21, TLCD4, SUB1, USP1, IGFBP3, MYL6B, B3GALT1, UBE2G2, CD160,
ZCWPW1, KRT12, ASTL, FAM47C, TEX46, KNCN, ELOVL1, ACO1, DNAJC27, ZBTB12, OR10A7, ANXA2R, EFCAB9, VPS35L, MFNG, PIP4P1, OR4S2, NDEL1, TNS2, PTPRCAP, LARP1, FAM110D, OR4F6, PMP22, CDC42EP5,
CYB5R1, CXXC5, PTDSS1, EVI5, PIGK, SLN, COG2, BAG6, HTATIP2, CCER1, HMHB1, COL12A1, EXOC3L2, SULT1C3, COMMD4, TJAP1, PANX2, LIPK, UNKL, OR5B17, CEP170B, PLOD2, SLFN12, HSP90AA1, CTAGE1,
MSRA, HSD3B1, GARIN3, CLXN, ID4, NOAZFP, OOEP, TBX1, CA14, MESD, S1PR3, ASTN2, SLC35D1, RIF1, CAMSAP3, CRYBA2, CERS2, MROH2B, WBP4, IL36B, MARK3, CACYBP, SLC39A9, DPM2, BRPF3,
PPP2R5C, SH3GLB1, RAB37, TLNRD1, CCDC9, ZNF556, TTN, ZBTB42, H3C11, AIG1, TANGO2, KLRG2, RAG1, RAB23, DDX50, KRTAP3-3, TUFT1, MTDH, ZRANB2, PIMREG, ARAP1, TEX22, PCDHB10, KDM1A, IFI44,
CDIP1, RANBP3L, PTPN5, PWWP3A, SHFL, KLHDC8B, BIK, PEX11B
